# positive regulation of glomerulus development

Organism: Mus musculus
Source: Gene Ontology annotations
Aspect: biological process
Evidence codes: IDA direct assay; IMP mutant phenotype

Any process that increases the rate, frequency or extent of glomerulus development, the progression of the glomerulus over time from its initial formation until its mature state. The glomerulus is a capillary tuft surrounded by Bowman's capsule in nephrons of the vertebrate kidney.

Genes annotated directly (2):
- Nog (noggin): involved in, IDA PMID:12141440
- Ppp3ca (protein phosphatase 3, catalytic subunit, alpha isoform): involved in, IMP PMID:15509543

Further genes annotated to more specific terms (3):
Agtr2, Pax2, Ret

Identifier: GO:0090193
Parent terms: is a positive regulation of kidney development; is a regulation of glomerulus development
Regulates: positively regulates glomerulus development
Child terms with annotated genes: positive regulation of metanephric glomerulus development (3)
